# Hexokinase deficiency hemolytic anemia

Organism: Homo sapiens
Source: Enrichr library Rare Diseases AutoRIF ARCHS4 Predictions
Set type: genes associated with a disease
Resource: https://amp.pharm.mssm.edu/geneshot/

Genes (200):
AARS1, ABCB10, ABCB10P4, ADAMTS14, ADAMTSL4, AHSP, AK2, AKT1, AKT1S1, ALDH1A2, ALDOA, ANAPC2, ANK1, ANP32B, ANXA11, AP2M1, APH1A, ARF1, ARF3, ATAD3A, ATG9A, ATXN2L, ATXN7L3, BAG6, BCL2L1,
BLVRB, BSG, CAPN1, CAPNS1, CARM1, CCND3, CDC37, CDC45, CENPB, CERS2, CIZ1, CLPTM1, CLUH, CMTR1, CNOT3, CPED1, DCAF15, DIAPH1, DMTN, DNM2, EIF2AK1, EIF3B, EIF4G1, EIF4H, ELF4,
EPB42, EPOR, ERMAP, ESRRA, FAM178B, FECH, FKBP8, FOXO4, FURIN, GANAB, GCN1, GNB2, GRINA, GSK3A, GSR, GTPBP2, GYPA, GYPC, HBA2, HBB, HBBP1, HBM, HBQ1, HDGF, HEMGN,
HIRA, HK1, HMBS, HNRNPL, HNRNPUL1, ICAM5, IKBKG, INCENP, INF2, INTS1, IRAK1, KCNH2, KDM5C, KEL, KHSRP, KIFC1, KLF16, LASP1, LDB1, LONP1, LRRC59, MAF1, MAFG, MAN2A2, MAPK1,
MAZ, MDH2, MED25, MFN2, MGAT4B, MINK1, MOGS, MPP1, NACC1, NAPA, NELFB, NFE2, NOC2L, NUCB1, NUP210, OAZ1, OGFR, OSBP2, PES1, PGD, PHF19, PI4KA, PICALM, PIEZO1, PIM1,
PKM, POLD1, POM121, PPIL2, PPP6R1, PRAME, PRKCSH, PRPF19, PRRC2A, PSMD3, PTBP1, PTPA, PYCR2, RAB1B, RAB35, RAB3IL1, RAB5C, RAP1GAP, RAVER1, REXO1, RHAG, RNF167, RPL23AP42, RUSF1, SAGE1,
SART1, SCAF1, SDF4, SDHA, SEC24C, SF3A2, SLC1A5, SLC25A39, SLC38A5, SLC39A7, SLC4A2, SLC6A8, SMARCD2, SMG5, SND1, SPTA1, SPTB, SSX1, STAT5A, STK11, STK40, STRN4, STXBP2, SUPT6H, TAGLN2,
TAL1, TAOK2, TFRC, TGFB1, TKT, TMEM164, TMEM63B, TRAF7, TRAP1, TRIM10, TRIM28, TSPAN17, TSPO2, U2AF2, UBAC1, UBL4A, UNC13D, UPF1, VARS1, WBP2, WDTC1, XAB2, XK, XPO7, ZNF865
